Relations of Homo sapiens HNRNPUL1 in curated interaction databases, through Pathway Commons

HNRNPUL1 interacts with ABL1 (IntAct) [PMID 37219487]; AGO1 (IntAct/BioGRID) [PMID 17932509]; AGR2 (BioGRID) [PMID 30575818]; ANLN (BioGRID) [PMID 31586073]; APEX1 (BioGRID) [PMID 22863883]; AR (BioGRID) [PMID 35785414]; ARHGAP24 (BioGRID) [PMID 36168627]; ARIH2 (BioGRID) [PMID 31253590]; ARL16 (BioGRID) [PMID 35844135]; ARMC5 (BioGRID) [PMID 35687106]; ATF1 (BioGRID) [PMID 29884807, 35271311, 35831314]; ATG12 (IntAct) [PMID 17353931]; ATG16L1 (BioGRID) [PMID 30196744]; ATM (BioGRID) [PMID 18480432]; ATP6V1H (BioGRID) [PMID 22939629]; ATRIP (BioGRID) [PMID 18480432]; AURKB (BioGRID) [PMID 31586073]; BAG3 (BioGRID) [PMID 23824909]; BAP1 (BioGRID) [PMID 35446349]; BARD1 (BioGRID) [PMID 22990118]; BIRC3 (BioGRID) [PMID 30948266]; BMI1 (IntAct/BioGRID) [PMID 34316702]; BRCA1 (BioGRID) [PMID 26831064]; BRD7 (IntAct/BioGRID) [PMID 12489984]; BTF3 (BioGRID) [PMID 33644029].
HNRNPUL1 interacts with BTRC (BioGRID) [PMID 36199071]; C8orf82 (BioGRID) [PMID 32877691]; CACYBP (BioGRID) [PMID 35831314]; CAND1 (IntAct/BioGRID) [PMID 21145461]; CCNF (BioGRID) [PMID 36114006]; CD2BP2 (BioGRID) [PMID 28561026]; CELF1 (BioGRID) [PMID 29395067]; CEP135 (IntAct) [PMID 35709258]; CEP192 (IntAct) [PMID 35709258]; CEP63 (IntAct) [PMID 35709258]; CFAP20 (IntAct/BioGRID) [PMID 27173435]; CFTR (IntAct/BioGRID) [PMID 26618866]; CHMP4B (BioGRID) [PMID 31586073]; CIT (BioGRID) [PMID 31586073]; CNBP (IntAct/BioGRID) [PMID 17353931]; COPS5 (IntAct/BioGRID) [PMID 21145461]; COPS6 (IntAct/BioGRID) [PMID 21145461]; COX15 (IntAct/BioGRID) [PMID 29128334]; CPEB1 (IntAct/BioGRID) [PMID 35140242]; CPSF1 (BioGRID) [PMID 33469008]; CPSF6 (BioGRID) [PMID 35271311]; CRMP1 (IntAct/BioGRID) [PMID 16169070]; CTBP1 (IntAct) [PMID 31041561]; CUL1 (IntAct/BioGRID) [PMID 21145461]; CUL2 (IntAct/BioGRID) [PMID 21145461].
HNRNPUL1 interacts with CUL3 (IntAct/BioGRID) [PMID 21145461, 35563538]; CUL4A (IntAct/BioGRID) [PMID 21145461, 32235678]; CUL4B (IntAct/BioGRID) [PMID 21145461, 28225217]; CUL5 (IntAct/BioGRID) [PMID 21145461]; CUL7 (BioGRID) [PMID 24711643]; CYLD (BioGRID) [PMID 27591049]; DAZL (BioGRID) [PMID 29395067]; DBN1 (BioGRID) [PMID 22939629]; DCUN1D1 (IntAct/BioGRID) [PMID 21145461]; DDA1 (BioGRID) [PMID 37689310]; DDRGK1 (BioGRID) [PMID 32807901]; DDX1 (BioGRID) [PMID 35831314]; DDX17 (BioGRID) [PMID 35831314]; DDX24 (BioGRID) [PMID 35864588]; DDX3X (BioGRID) [PMID 35831314]; DDX5 (BioGRID) [PMID 35831314]; DES (BioGRID) [PMID 22939629]; DGCR8 (IntAct/BioGRID) [PMID 26496610]; DHX15 (BioGRID) [PMID 35831314]; DHX9 (BioGRID) [PMID 35271311]; DMRTB1 (BioGRID) [PMID 21516116]; DNAJC9 (BioGRID) [PMID 33957083]; DYRK1A (BioGRID) [PMID 30773093]; DZIP3 (IntAct/BioGRID) [PMID 25416956, 29892012, 32296183]; E2F1 (BIND) [PMID 12808131].
HNRNPUL1 interacts with ECH1 (BioGRID) [PMID 22939629]; ECT2 (BioGRID) [PMID 31586073]; EED (BioGRID) [PMID 24457600]; EEF1A1 (BioGRID) [PMID 22939629]; EFTUD2 (BioGRID) [PMID 28515276]; EIF4A3 (BioGRID) [PMID 29395067]; ELAVL1 (BioGRID) [PMID 19322201, 29395067]; ELF1 (IntAct/BioGRID) [PMID 35140242]; ELF3 (IntAct/BioGRID) [PMID 35140242]; ELF4 (IntAct/BioGRID) [PMID 35140242]; ELK4 (IntAct/BioGRID) [PMID 35140242]; EP300 (BioGRID) [PMID 21988832]; EPB41L1 (BioGRID) [PMID 22939629]; ERG (BioGRID) [PMID 24591637]; ERG28 (IntAct/BioGRID) [PMID 16169070]; ESR1 (IntAct/BioGRID) [PMID 21182205, 23403292]; ETV4 (IntAct/BioGRID) [PMID 35140242]; ETV6 (IntAct/BioGRID) [PMID 35140242]; ETV7 (IntAct/BioGRID) [PMID 35140242]; EWSR1 (BioGRID) [PMID 21988832, 29884807, 35831314]; FANCD2 (BioGRID) [PMID 31180492]; FASTKD2 (BioGRID) [PMID 32877691]; FASTKD5 (BioGRID) [PMID 32877691]; FBP1 (BioGRID) [PMID 32041737]; FBXW11 (BioGRID) [PMID 25515538].
HNRNPUL1 interacts with FBXW7 (BioGRID) [PMID 33658012]; FGF11 (BioGRID) [PMID 28027390]; FOXA1 (BioGRID) [PMID 27926873]; FOXC1 (BioGRID) [PMID 34551306]; FOXK1 (BioGRID) [PMID 35831314]; FUBP3 (BioGRID) [PMID 29395067]; FUS (BioGRID) [PMID 29884807, 35271311, 35831314]; FXR1 (IntAct/BioGRID) [PMID 21653829]; G3BP1 (IntAct/BioGRID) [PMID 26777405, 34901782]; G3BP2 (IntAct) [PMID 34901782]; GABARAPL1 (IntAct) [PMID 20562859]; GABARAPL2 (IntAct) [PMID 20562859]; GATD3 (BioGRID) [PMID 32877691]; GFM1 (BioGRID) [PMID 32877691]; GIT2 (BioGRID) [PMID 21988832]; GLDC (BioGRID) [PMID 34244482]; GRB7 (BioGRID) [PMID 34718347]; GRSF1 (BioGRID) [PMID 29395067, 32877691]; H1-4 (BioGRID) [PMID 35831314]; H2AC4 (BioGRID) [PMID 27248496]; H2AC8 (BioGRID) [PMID 27248496]; H4C1 (BioGRID) [PMID 27248496, 30804502]; H4C11 (BioGRID) [PMID 27248496, 30804502]; H4C12 (BioGRID) [PMID 27248496, 30804502]; H4C13 (BioGRID) [PMID 27248496, 30804502].
HNRNPUL1 interacts with H4C14 (BioGRID) [PMID 27248496, 30804502]; H4C15 (BioGRID) [PMID 27248496, 30804502]; H4C16 (BioGRID) [PMID 27248496, 30804502]; H4C2 (BioGRID) [PMID 27248496, 30804502]; H4C3 (BioGRID) [PMID 27248496, 30804502]; H4C4 (BioGRID) [PMID 27248496, 30804502]; H4C5 (BioGRID) [PMID 27248496, 30804502]; H4C6 (BioGRID) [PMID 27248496, 30804502]; H4C8 (BioGRID) [PMID 27248496, 30804502]; H4C9 (BioGRID) [PMID 27248496, 30804502]; HDAC6 (BioGRID) [PMID 35676659]; HEXIM1 (BioGRID) [PMID 29845934]; HNRNPA0 (BioGRID) [PMID 22939629]; HNRNPA1 (BioGRID) [PMID 25324306, 34079125]; HNRNPDL (BioGRID) [PMID 22939629, 35831314]; HNRNPF (IntAct/BioGRID) [PMID 22365833, 22939629, 25416956, 29892012]; HNRNPH1 (BioGRID) [PMID 22939629, 35271311, 35831314]; HNRNPH2 (IntAct/BioGRID) [PMID 22365833]; HNRNPH3 (IntAct/BioGRID) [PMID 22365833, 22939629]; HNRNPM (BioGRID) [PMID 35831314]; HNRNPU (BioGRID) [PMID 35831314]; HNRNPUL2 (BioGRID) [PMID 22939629]; HSF1 (BioGRID) [PMID 36339263]; HSP90AB1 (BioGRID) [PMID 35831314]; HSPA1A (BioGRID) [PMID 32687490].
HNRNPUL1 interacts with HSPA1B (BioGRID) [PMID 32687490]; HSPA5 (BioGRID) [PMID 22939629]; HSPA7 (BioGRID) [PMID 32687490]; IFI16 (BioGRID) [PMID 31665637]; IL7R (BioGRID) [PMID 23151878]; ILF2 (BioGRID) [PMID 22939629, 35831314]; ILF3 (BioGRID) [PMID 35831314]; INS (BioGRID) [PMID 32457219]; ITCH (IntAct/BioGRID) [PMID 16055720, 37219487]; ITFG1 (BioGRID) [PMID 25437307]; IVNS1ABP (BioGRID) [PMID 23825951]; JMJD6 (IntAct) [PMID 24498420]; JUN (IntAct) [PMID 25609649]; KIF14 (BioGRID) [PMID 31586073]; KIF20A (BioGRID) [PMID 31586073]; KIF23 (BioGRID) [PMID 31586073]; KLF12 (IntAct/BioGRID) [PMID 35140242]; KLF15 (IntAct/BioGRID) [PMID 35140242]; KLF16 (IntAct/BioGRID) [PMID 35140242]; KLF4 (IntAct/BioGRID) [PMID 35140242]; KLF8 (IntAct/BioGRID) [PMID 35140242]; KLHDC7B (IntAct/BioGRID) [PMID 32296183]; LARP7 (BioGRID) [PMID 29845934]; LHX4 (IntAct/BioGRID) [PMID 35140242]; LIN28A (IntAct) [PMID 34816099].
HNRNPUL1 interacts with LRPPRC (BioGRID) [PMID 32877691]; LYAR (IntAct) [PMID 17353931]; MAFB (BioGRID) [PMID 31822558]; MAP1LC3A (IntAct) [PMID 20562859]; MAP1LC3B (IntAct/BioGRID) [PMID 20562859, 31006538]; MAP2K3 (BioGRID) [PMID 27684187]; MAPK1IP1L (IntAct/BioGRID) [PMID 25416956]; MAPT (IntAct/BioGRID) [PMID 26269332, 35063084]; MARS1 (IntAct) [PMID 16169070]; MATR3 (IntAct/BioGRID) [PMID 26496610, 29511296, 29884807]; MAX (BIND) [PMID 12808131]; MCM2 (BioGRID) [PMID 25963833]; MDH2 (BioGRID) [PMID 32877691]; MED31 (IntAct/BioGRID) [PMID 16169070]; MEPCE (BioGRID) [PMID 17643375, 29845934]; METTL14 (BioGRID) [PMID 36597993]; METTL15 (BioGRID) [PMID 32877691]; METTL17 (BioGRID) [PMID 32877691]; MEX3C (IntAct) [PMID 22863774]; MLH1 (HPRD) [PMID 16189514]; MRPL11 (BioGRID) [PMID 32877691]; MRPL38 (BioGRID) [PMID 24981860]; MRPL58 (BioGRID) [PMID 32877691]; MRPS12 (BioGRID) [PMID 32877691]; MRPS26 (BioGRID) [PMID 32877691].
HNRNPUL1 interacts with MTERF3 (BioGRID) [PMID 32877691]; MTIF3 (BioGRID) [PMID 32877691]; MTRF1 (BioGRID) [PMID 32877691]; MYC (BIND/BioGRID) [PMID 12808131, 29467282, 35013218, 36424410]; MYCN (BioGRID) [PMID 35013218]; NAA40 (BioGRID) [PMID 33916271]; NCBP1 (IntAct) [PMID 32960270]; NCBP2 (IntAct) [PMID 32960270]; NCL (BioGRID) [PMID 35831314]; NEDD4 (BioGRID) [PMID 16055720]; NEDD8 (IntAct/BioGRID) [PMID 21145461]; NEK4 (IntAct/BioGRID) [PMID 25798074]; NFX1 (BioGRID) [PMID 31059266]; NGRN (BioGRID) [PMID 32877691]; NKX2-1 (BioGRID) [PMID 28192407]; NR2C2 (BioGRID) [PMID 30463901]; NR4A1 (BioGRID) [PMID 33087562]; NTRK1 (BioGRID) [PMID 25921289]; NUP98 (IntAct/DIP/BioGRID) [PMID 17267598, 19745842]; NUPR1 (BioGRID) [PMID 32780723]; NXF1 (IntAct/DIP/BioGRID) [PMID 10668806, 17267598, 29395067]; NXT1 (DIP) [PMID 17267598]; OASL (IntAct/BioGRID) [PMID 30833792]; OBSL1 (BioGRID) [PMID 24711643]; ODF2 (IntAct) [PMID 35709258].
HNRNPUL1 interacts with OPTN (BioGRID) [PMID 33545068]; OSGEP (BioGRID) [PMID 22863883]; PAGE4 (BioGRID) [PMID 32698014]; PAK4 (IntAct) [PMID 29100370]; PARP1 (BioGRID) [PMID 35013556]; PAX8 (IntAct/BioGRID) [PMID 35140242]; PCIF1 (IntAct/BioGRID) [PMID 26496610]; PCM1 (BioGRID) [PMID 21956701]; PDCD6 (BioGRID) [PMID 26344197]; PDIA3 (BioGRID) [PMID 35831314]; PEG10 (BioGRID) [PMID 22863883]; PFKL (BioGRID) [PMID 35831314]; PHB1 (BioGRID) [PMID 27025967]; PIAS2 (IntAct/BioGRID) [PMID 32296183]; PIAS4 (BioGRID) [PMID 21988832]; PIH1D1 (BioGRID) [PMID 28515276]; PLEKHA4 (BioGRID) [PMID 31091453]; POLR1E (IntAct/BioGRID) [PMID 17353931]; PPARG (IntAct) [PMID 20195357]; PPIE (BioGRID) [PMID 27684187]; PPIL1 (IntAct/BioGRID) [PMID 22365833]; PPP1CC (BioGRID) [PMID 30344098]; PPP1R13B (IntAct/BioGRID) [PMID 32296183]; PRC1 (BioGRID) [PMID 31586073]; PRKAB1 (IntAct) [PMID 17353931].
HNRNPUL1 interacts with PRKN (BioGRID) [PMID 35256949, 35509820]; PRMT1 (BioGRID) [PMID 11513728, 34728620]; PRMT2 (IntAct/BioGRID) [PMID 11513728, 35914814]; PRPF40A (IntAct/BioGRID) [PMID 15231748, 16169070]; PRPF8 (BioGRID) [PMID 34079125]; PSME1 (BioGRID) [PMID 35831314]; PTBP3 (IntAct) [PMID 22575643]; PTEN (BioGRID) [PMID 31685992]; RAB11B (BioGRID) [PMID 22939629]; RAB1A (BioGRID) [PMID 35831314]; RAB25 (BioGRID) [PMID 37232246]; RAD18 (BioGRID) [PMID 31076518]; RAE1 (IntAct/DIP/BioGRID) [PMID 17267598, 19745842]; RALY (BioGRID) [PMID 35831314]; RANBP9 (BioGRID) [PMID 35833506]; RB1CC1 (BioGRID) [PMID 34226595]; RBM22 (IntAct/BioGRID) [PMID 22365833]; RBM39 (BioGRID) [PMID 28302793]; RBM4 (IntAct/BioGRID) [PMID 22365833]; RBM45 (IntAct/BioGRID) [PMID 26979993]; RBM4B (IntAct/BioGRID) [PMID 25416956]; RBMS1 (BioGRID) [PMID 29395067]; RBMX (BioGRID) [PMID 22939629]; RC3H1 (BioGRID) [PMID 30209976]; RC3H2 (BioGRID) [PMID 30209976].
HNRNPUL1 interacts with RCHY1 (BioGRID) [PMID 34091597]; RECQL4 (BioGRID) [PMID 29229926]; RET (BioGRID) [PMID 21956701]; RICTOR (IntAct) [PMID 17461779]; RIGI (BioGRID) [PMID 32513696]; RIOK1 (BioGRID) [PMID 21081503]; RMND5A (BioGRID) [PMID 29911972]; RNF113A (BioGRID) [PMID 35819319]; RNF2 (BioGRID) [PMID 24457600]; ROPN1 (IntAct/BioGRID) [PMID 25416956, 31515488]; RPA1 (BioGRID) [PMID 18480432, 24332808]; RPA2 (BioGRID) [PMID 18480432, 24332808]; RPA3 (BioGRID) [PMID 24332808]; RPS16 (BioGRID) [PMID 35271311]; RPS9 (IntAct) [PMID 17461779]; RRP1B (IntAct) [PMID 19710015]; RTCA (IntAct) [PMID 17353931]; SAFB (BioGRID) [PMID 26344197]; SAFB2 (BioGRID) [PMID 26344197]; SAMM50 (BioGRID) [PMID 22939629]; SENP3 (BioGRID) [PMID 26511642]; SERPINE2 (BioGRID) [PMID 22863883]; SF1 (IntAct/BioGRID) [PMID 22365833]; SF3A2 (IntAct/BioGRID) [PMID 17332742]; SF3B4 (IntAct/BioGRID) [PMID 22365833, 25416956].
HNRNPUL1 interacts with SIRT6 (BioGRID) [PMID 34244565]; SIRT7 (BioGRID) [PMID 22586326]; SLC16A11 (IntAct) [PMID 28666119]; SLIRP (BioGRID) [PMID 32877691]; SMG7 (BioGRID) [PMID 29395067]; SMN1 (IntAct/BioGRID) [PMID 22365833, 25416956]; SMN2 (IntAct/BioGRID) [PMID 22365833, 25416956]; SMURF1 (BioGRID) [PMID 34662580]; SNRNP40 (BioGRID) [PMID 37689310]; SNRNP70 (BioGRID) [PMID 29802200]; SNRPA (BioGRID) [PMID 35271311]; SNRPB2 (IntAct/BioGRID) [PMID 22365833]; SNRPC (IntAct/BioGRID) [PMID 22365833]; SNRPF (BioGRID) [PMID 35271311]; SNW1 (BioGRID) [PMID 35831314]; SORBS3 (IntAct/BioGRID) [PMID 25416956]; SOX15 (IntAct/BioGRID) [PMID 35140242]; SOX6 (IntAct/BioGRID) [PMID 35140242]; SQSTM1 (BioGRID) [PMID 30581152]; SRPK1 (BioGRID) [PMID 35831314]; SRSF9 (IntAct/BioGRID) [PMID 22365833]; SSB (BioGRID) [PMID 35271311]; STAT3 (IntAct/BioGRID) [PMID 35140242]; STAU1 (BioGRID) [PMID 30948266]; STIP1 (BioGRID) [PMID 33239621].
HNRNPUL1 interacts with SYNCRIP (IntAct/BioGRID) [PMID 26496610]; TACO1 (BioGRID) [PMID 32877691]; TAF1 (BIND) [PMID 12808131]; TAF15 (BioGRID) [PMID 29884807, 35831314]; TARDBP (IntAct/BioGRID) [PMID 20020773, 32814053, 35831314]; TBRG4 (BioGRID) [PMID 32877691]; TES (BioGRID) [PMID 22863883]; TGM2 (BioGRID) [PMID 21988832]; TIPARP (BioGRID) [PMID 35439318]; TLE4 (BioGRID) [PMID 33361760]; TLX3 (IntAct/BioGRID) [PMID 20211142]; TMED2 (BioGRID) [PMID 26344197]; TMEM179B (BioGRID) [PMID 22939629]; TMPO (BioGRID) [PMID 28902428]; TNIP2 (BioGRID) [PMID 27609421]; TP53 (IntAct/BioGRID) [PMID 15907477, 22653443, 32807901]; TP53BP1 (IntAct/BioGRID) [PMID 29656893]; TP53BP2 (IntAct/BioGRID) [PMID 25416956]; TRIM25 (IntAct/BioGRID) [PMID 22810585, 29117863]; TRIM31 (BioGRID) [PMID 34650049]; TRIM33 (BioGRID) [PMID 36261009]; TRIM67 (BioGRID) [PMID 36215168]; TRUB2 (BioGRID) [PMID 32877691]; TSFM (BioGRID) [PMID 32877691]; TSG101 (IntAct/BioGRID) [PMID 19542561, 19549727].
HNRNPUL1 interacts with TUFM (BioGRID) [PMID 32877691]; TXNDC5 (BioGRID) [PMID 35831314]; UBE2A (BioGRID) [PMID 28031328]; UFL1 (BioGRID) [PMID 32807901]; USE1 (IntAct) [PMID 19369418]; USP5 (BioGRID) [PMID 35831314]; VIRMA (BioGRID) [PMID 29507755]; VPS37C (IntAct/BioGRID) [PMID 25416956]; WDR76 (BioGRID) [PMID 27248496]; WWOX (BioGRID) [PMID 24550385, 30619736]; WWP2 (IntAct/BioGRID) [PMID 21516116, 25071155, 25416956, 29892012, 31048545, 31515488 and 1 more]; XPO1 (BioGRID) [PMID 35831314]; XRN2 (BioGRID) [PMID 29395067]; YAP1 (IntAct/BioGRID) [PMID 27684187, 37219487]; YBX1 (IntAct) [PMID 23986595, 25497084]; YWHAB (IntAct/BioGRID) [PMID 36931259]; YWHAE (IntAct/BioGRID) [PMID 36931259]; YWHAG (IntAct/BioGRID) [PMID 36931259]; YWHAH (IntAct/BioGRID) [PMID 36931259]; YWHAQ (IntAct/BioGRID) [PMID 36931259]; YWHAZ (IntAct/BioGRID) [PMID 36931259]; ZBTB18 (IntAct) [PMID 35800763]; ZC3H18 (BioGRID) [PMID 29298432]; ZC3HAV1 (BioGRID) [PMID 29395067]; ZMPSTE24 (BioGRID) [PMID 22939629].
HNRNPUL1 interacts with ZNF207 (IntAct/BioGRID) [PMID 22365833]; ZNF71 (BIND) [PMID 9733834]; ZRANB1 (BioGRID) [PMID 35944360].
HNRNPUL1 is in a complex with DDX1 (CORUM) [PMID 15531877]; DDX17 (CORUM) [PMID 15531877]; DDX3X (CORUM) [PMID 15531877]; DDX5 (CORUM) [PMID 15531877]; DGCR8 (CORUM) [PMID 15531877]; DHX15 (CORUM) [PMID 15531877]; DROSHA (CORUM) [PMID 15531877]; EWSR1 (CORUM) [PMID 15531877]; FUS (CORUM) [PMID 15531877]; HNRNPDL (CORUM) [PMID 15531877]; HNRNPH1 (CORUM) [PMID 15531877]; HNRNPM (CORUM) [PMID 15531877]; HNRNPU (CORUM) [PMID 15531877]; ILF2 (CORUM) [PMID 15531877]; ILF3 (CORUM) [PMID 15531877]; RALY (CORUM) [PMID 15531877]; SRPK1 (CORUM) [PMID 15531877]; TAF15 (CORUM) [PMID 15531877]; TARDBP (CORUM) [PMID 15531877].